Set: BL2799 (CCNA1)
Species: Homo sapiens
Database: Harmonizome dataset NURSA Protein Complexes
Set type: protein complex
Association: protein-protein complex associations by identification of protein in complex recovered using IP-MS
Measurement: protein complex by immuno-precipitation followed by mass spectrometry

Genes (217):
TUBA3E, RTF1, PYCR1, LOC649238, BCL7C, RBBP5, GTF2I, NSUN5, TAF10, CHERP, QKI, DDX17, NOP58, SFPQ, HNRNPM, EEF1A1, ACTC1, RPA2, EIF4A2, STRN, ACTB, MED8, POLR1A, HSPA1L, MVP,
RUVBL1, DMAP1, GNL3L, DIDO1, HNRNPK, HSPA2, CAMK2D, TOP2B, NFIB, TUBB4B, PBRM1, CTNND1, TUBB6, MED12, WTAP, TUBA4A, HNRNPF, CCT3, POLDIP3, SHMT1, PTBP1, HSPA8, MTA1, TCOF1, CPSF4,
IQGAP1, SCAF8, DSP, CCAR2, CDC5L, STRN4, XRCC6, WDR82, DHX15, ELOA, HDAC1, ZNF185, PRPF8, MED23, RBM15, ACTG1, U2AF2, HCFC1, HSPB1, RPS4X, CCT6A, MTA2, API5, NELFCD, SP1,
DDX52, WIZ, RFX5, DKC1, SMARCC1, KIF23, RFC4, WRNIP1, CPSF6, HSP90AA1, RFC5, RPRD2, MDC1, TOP2A, SMARCD1, CAMK2B, KIF22, TUBB2A, SMARCC2, MAD1L1, DDX46, PIAS2, YWHAZ, RCOR3, BLM,
NSDHL, GTF3C2, SF3B1, TPR, KHDRBS1, COIL, TOP1, HSPA5, RIF1, TRIM28, TUBA1C, HSP90AB1, DDX23, PARP1, CSE1L, NAT10, U2AF1, TARDBP, HDAC2, RBM25, KIF2C, ARID1A, MED24, SNRNP40, DDX19A,
RUVBL2, FLYWCH1, PCMTD1, DDX3Y, MED27, RBM39, CPSF7, SMC1A, RAVER1, RACGAP1, MED15, RPA1, EEF1A2, ECT2, KDM1A, YWHAG, MATR3, RPS27A, CCT2, TPX2, ACTG2, GTF3C5, ARID2, POLR1E, PYCR2,
HRNR, PCBP2, TUBB, SMARCA4, CLASP2, POLR1G, INPP5E, CTTNBP2NL, SMARCE1, DDX5, DDX39A, TANC2, TLE3, RFC3, NOLC1, BUB3, PRPF40A, ACTL6A, ANLN, RFC2, XPO1, DCD, MED4, DNM1L, CUL2,
HMG20B, PHF8, FIP1L1, PKD1L3, SMC3, PUF60, HNRNPU, HSPA6, SNRNP200, PSMF1, WDFY3, LMNA, NUMA1, DNM2, RASGRF1, RPS4Y1, SEPTIN9, PCBP1, WDR5, KCTD3, HSPA1B, SCAF4, NPM1, PRPF6, BRD7,
MKI67, TUBA1B, HSPD1, GSE1, SEPTIN2, WAPL, RFC1, RCOR1, EIF4A3, CAMK2G, DDX50, SHKBP1, EML4, TUBB7P, FHL3, CCT4, NONO
